CLOCK (clock circadian regulator) (part 2 of 5)
Homo sapiens, GTRD 20.06

Method: at least one ChIP-seq meta-cluster of the factor in the promoter, -1000 to +100 bp from the transcription start site

Bound genes, continued:
TRIM46, FCF1, CHRNB2, ENSG00000213328, MRPS9, ZNF8, HACL2, USP14, RAB3D, FBXW5, CCDC181, ENSG00000258101, AC087284.1, AC092447.8, LAMP3, VEGFA, PQBP1, EFHD1, FIBCD1, NAV3, ENSG00000204860, MIR9-3HG, ZNF570, PHF3, FN3K,
ARHGDIG, MPLKIP, HSP90AA1, TRIM59, TSEN15, ZFPM1, H3C7, ECE2, CSMD2-AS1, ACSL6-AS1, ENSG00000260285, ENSG00000249776, SLC3A2, MED30, OLA1, GAMT, KPNA2, GAR1-DT, WDR59, NIF3L1, ZNF33B, RNVU1-14, BCAS1, FAM174C, ENSG00000267530,
ENSG00000253633, ADGRG1, MIAT, IGLV6-57, ENSG00000206090, USP5, EEIG2, ENSG00000260729, GPR17, SS18L1, RAB8B, AL031709.1, ZNF580, FH, PRPF40B, AC011465.1, Z93241.1, ATP6V0B, ENSG00000249686, ENSG00000271810, SLC60A2, RPL7L1P2, AL353771.1, TBCCD1, WASHC2C,
SLC39A9, PARP9, ZNF75A, ENSG00000237072, CTTNBP2, RBM3, RN7SL105P, TMEM248, ACTR1A, NDUFB11, PRSS55, ITLN1, PLEKHF1, LINC03143, PIP5K1C, TMX3, ENSG00000260735, ENSG00000250068, ZNF548, PLEKHA8P1, EME2, HARS2, NCOR1, ENSG00000278773, MIR548J,
NMNAT2, SLC30A7, CLCN3, AC013553.3, KAT7, CCDC88B, AGR2, PNISR, CCDC159, SF3B2, ZDHHC24, MED7, MYL12-AS1, MIR34AHG, ENSG00000241721, LRP5L, RBM48, LINC00261, ENSG00000272916, STX10, RANBP9, TEX51, SEPTIN7-DT, SVOP, PDE11A,
STAT1, RNU6-470P, PHF20, STAG3L3, PSMB6, NPRL2, ENSG00000280097, ZBTB16, CRACR2B, SLC4A8, NPAS2, HSPA14, RN7SKP143, TESMIN, PDLIM5, RPL37P1, LOC107986951, ENSG00000255442, TP53TG3GP, CD2BP2, ASIC2, LOC105371062, VPS36, SLC27A4, B3GALT4,
AC061975.4, ZNF367, TRIM77BP, ENSG00000242001, PITPNA, HNRNPU, AC009686.2, AC138761.4, NEXMIF, XPNPEP1, ENSG00000236514, ZNF566-AS1, SCARNA16, NGDN, KCNIP2, DDC, DNAH12, LOC105274304, HIF1A, MAK, CDV3, SNORD2, TNS3, MRPL10, LINC02846,
TRAM1, ENSG00000276496, SLC5A2, TMEM147-AS1, ZNF385A, ENSG00000231210, PPP1R7, TFAM, ARRDC2, SCNN1D, ITIH2, ENSG00000249599, PNPT1, TCEAL4, STIMATE, NAP1L5, PRAME-AS, RNU6-1292P, CAND1, PCMTD1, LOC105372430, F8, RNF181, NFKBIZ, RPL14,
ACP6, ENSG00000273345, ENSG00000260549, TNRC6C-AS1, LOC100420089, CATSPERZ, INTS10, GPR20, SYPL1, KATNIP, PGAP1, SNORA13, ENSG00000241134, MIR520C, LOC100129434, OSER1-DT, ENSG00000256030, ACADSB, JOSD1, SCARF2, SLC30A1, TTC21B, LEKR1, VSIG10L, ZBED4,
DNAJC5, ENSG00000223546, ENSG00000273189, TM9SF2, SLC35A4, ZNF221, TDRKH-AS1, ZNF180, AL357315.1, ZNF70, HTR1F, RPS18, DDX41, KLK2, KCNK7, LENG1, ENSG00000249679, CREBZF, CCNE1, MTMR11, YIPF6, RAB42, KRT5, ABHD3, TASOR2,
ACAD10, MT-ATP8, ADGRV1, ZNF736, RNU2-19P, MAP1LC3B2, ATXN7L2, GAL, MLPH, LDHAL6A, PRPF6, RSU1, AL034374.1, ENSG00000279010, MPV17, ENSG00000235032, AC117383.1, AMANZI, PRC1, LOXL1-AS1, LETMD1, RAP2B, SOX13, ENSG00000225719, ASTN1,
ENSG00000273654, FMO4, ENSG00000283312, KDM4B, PROX1-AS1, ERCC4, ZCCHC24, MMS19, KBTBD6-DT, ZNF831, ANO2, NKIRAS1, KIAA1755, AP001486.2, CYP19A1, AC093702.1, KNTC1, MSH6, SBNO1-AS1, CDCA3, IGF1, MTX1, MIR548AW, RICTOR, ENSG00000272086,
HEY2-AS1, RNF167, EFR3A, RNF141, ENSG00000272647, CLDN5, THEMIS2, AC009309.1, ABCC2, AHCY, GNS, H3P32, SYF2, FMC1, MARVELD1, CYC1, JARID2, SMG6, RF02164, AC105094.2, TNFSF12, C6orf141, AL353803.5, PLXNB3, C2CD2L,
NME1-NME2, DPCD, KIF5C, ENSG00000267322, TIGD5, OTUD6B-AS1, ENSG00000278050, GRM6, ZNF225, AC092119.3, SNRPG, DIPK2A, MIR933, ATF6B, MPG, ZNF687, AL353604.1, AAMP, PTGFRN, CIP2A, TNPO2, LRRC37B, TIMM17A, ENSG00000272822, EEF1B2,
ZNF268, THUMPD3-AS1, LINC03014, STAM2, ENSG00000255288, ZNF260, U47924.2, UBE2J2, PSEN1, ENSG00000237669, SAXO5, ENSG00000212127, ARHGEF16, ZFP1, GPR171, FEZF1-AS1, RLIM, TPO, PPP2R5D, SACK1H, H2BC12, KRTAP10-4, SARNP, USP36, GNPTAB,
ACYP1, ATP5PF, ZNF318, DDX18, ZNF480, ENSG00000283189, SYNAGE, AC079313.2, ERCC6L2, MIR1286, AL109811.4, LARP1B, RASGEF1B, ENSG00000236677, AL359475.1, ESRRA, HS2ST1, ENSG00000279322, TMEM50B, MIS12, RCE1, BRME1, SSBP3, AC010735.2, CARMIL3,
VHL, ZFAND6, ENSG00000257989, DCAF13P1, TRIM9, LIN54, SNORD104, CUX1, RCAN2-DT, SLC2A10, FANCI, GPRASP3, PRIMA1, SEMA6A, AC023509.3, HERPUD2-AS1, ABCC9, MAP3K20-AS1, IFT20, PDHA2, RAPSN, ENSG00000267166, WNT1, PML, TBCD,
ZNF18, RASL11B, EFR3B, RHOBTB1, PDCD10, AC009630.2, SNORD13, UBR5, VPS37B, TVP23B, RNU5A-8P, ENSG00000274798, AIRIM, LINC02615, SFPQ, ENSG00000223721, ENSG00000279861, HAUS5-DT, ENDOG, OPCML-IT1, LINC01518, TCOF1, KCTD5, FAM107A, RGR,
ENSG00000242444, KASH5, ENSG00000258104, MIR613, RAP1GAP2, ENSG00000273299, RPL21P2, ENSG00000280163, DGUOK, DUSP15, TFR2, TMEM259, MCAM, AP005432.1, ASTILCS, DNPEP-AS1, ARMC9, MIR142HG, RNA5SP373, TACR2, P2RY4, NFKBIL1, AC009961.1, PYM1, PNRC2,
KCNQ2, ODF4, GMPR2, DUSP18, ITGA3, REL, TROAP, ZSCAN22, DDX43, IL23A, ANO1, MIR4505, SNX12, SLC9A3, EPN2, ENAH, CTU1, TSPAN17, KAT5, GPATCH2, GRHL1, DDX17, TEX2, GABPB1, ARG2,
SHANK2, ENSG00000236269, AP000240.1, SYMPK, FXR1, ENSG00000258485, MINDY2, ENSG00000250711, DZANK1, ENSG00000268797, CCDC91, POMK, SNCA, PLXNA4-AS2, ZC3H3, Z99716.1, AMPD2, FAIM2, CNKSR1, CD63-AS1, SNHG29, AL157832.2, ENSG00000266522, TUBB2B, EMC8,
PIK3R5, KDSR, HIVEP1, NAAA, MRPL36, KIFBP, AC063926.1, PPP2R2A, ENSG00000280142, C5AR1, PRPF39, ABCC12, MATCAP1, HSPB6, MEMO1, FAM174B, ABTB2, PCDH17, GRK4, TACC2, DUSP19, LINC02251, ENSG00000249738, C11orf68, AC011840.3,
PLPBP, GLIS1, UBQLN1, MASCRNA, AL355497.2, LOC107984574, MYCBP, EPB41L5, DST, ZNF514, SEZ6L2, CNOT3, RBM5, CADM2, LZIC, SURF6, RNU6-205P, BNIP1, DEPDC5, LSM7, SLU7, ENSG00000278954, KBTBD3, DPP7, AL121992.2,
TMEM161B, BCL9, RB1CC1, ENSG00000213904, MIR6165, MYORG, LOC124903372, LPP-AS2, MAVS, AC005828.4, CRY1, ASB8, AC013565.3, PTK2, PRMT2, F2RL1, ENSG00000213277, AC136424.2, CCZ1P1, AL513320.1, ARSK, ENSG00000253395, WDR33, AC010485.1, ENSG00000206976,
ULK4, RNA5SP121, TRPV3, LIN52, ENSG00000259637, TBXA2R, DTD1, ENSG00000214826, NDUFA3, MIR6505, HS3ST2, MPC1L, SLC71A1, ATP5MJ, SLC44A2, CUTA, CFAP99, HNRNPH3, ENSG00000224760, RPL22, TRDV1, FBXO6, CRTAM, ENSG00000229447, ENSG00000228201,
BMI1, ZNF511, SCP2, LNX1, RN7SL309P, ENSG00000255200, IQGAP1, LOC101927557, MSL2, GNG2, ZFTA, WDR38, LARP1, RN7SKP164, PRDM10, TEAD4, LRRFIP1, CYP11B1, EIF3K, PJA1, ENSG00000267905, TMEM106C, TVP23CP3, NDUFA2, MRPS6,
ANAPC7, THBS1, LOC101928450, AC011450.1, COPZ1, CNMD, KDF1, LOC110467523, ZAP70, SBK1, OGA, PKN1, MYH9, ARHGAP28, ENSG00000223635, IZUMO4, RHOBTB3, INSIG1-DT, PIKFYVE, AC105020.6, ENSG00000230729, ENSG00000227911, LINC00485, PRDM4-AS1, CEMP1,
TAPBPL, ARID4B, PRADC1, SIX5, RN7SL748P, FZD9, NEDD9, ENSG00000197912, LOC124903619, TIAM1, ERCC6, LOC124903629, BOLL, BABAM1, NYAP1, ENSG00000267359, NOL7, VANGL2, PPARG, DCAF11, DMBT1L1, SNTB1, ENSG00000279840, LOC101927702, SNX16,
ZNF750, BFSP2, RNVU1-28, ENSG00000281808, IFI30, ENSG00000225920, SECISBP2, SRD5A2, ENSG00000272933, CIRBP, CYSTM1, MRPS28, AC026495.1, NHSL1, XPOT, PSENEN, DPP8, TP53, CRIPT, ZNF408, RN7SL364P, AC245052.7, ECM2, ISCA1, SFRP1,
LOC124904544, ENSG00000283208, PIN4, ARHGEF2, CEP350, RPS21-DT, ZBTB5, EIPR1, SUN3, DKK1, RBMX, CNPY4, TFEB, ENSG00000229862, TSC22D1, ADCY2, GPN3, TARS2, PVR, CR559946.1, SMG8, GNB1L, LINC00933, SLC49A4, ZNF808,
BRD10, ANKRD31, SERPINA4, KLF6, PRPF19, AKAP6, DTX4, LINC02011, SOHLH1, LOC124901507, CNOT11, ENSG00000272917, CRACD, CLTB, LINC02909, EEF1A2, NAMPT, RSPH1, FOSB, STK16, CFP, EIF2B3, MRPL49P1, H2BC17, CCDC22,
COL17A1, ENSG00000236318, ENSG00000267336, DKC1, PLSCR4, ALDH1A3, AC079352.1, CISD3, LRRC45, H3C1, CHADL, ENSG00000218018, AL034349.1, MEPCE, TRIM32, TGIF2, GMPR, SLC6A15, ENSG00000243981, ZNHIT2, DENND4A, ASPG, DDX3X, SLCO4A1, ENSG00000228481,
CDK11B, RPTOR, LTAP1, EDF1, TMED10, SLC26A1, CAPN10, TATDN2, RN7SL446P, STX1A, TMEM120B, ENSG00000228816, RAB26, ANAPC15, LINC00881, ENSG00000227064, KIF7, ASB18, CNTN2, RUNDC3A, OSBP2, HDAC11, PLAGL2, ENSG00000256817, RNF31,
CARD11-AS1, POLI, GPLD1, ZNF419, REEP1, HEMK2, SLC18B1, TBC1D22A-AS1, DNAI3, RAB10, PSD4, IL17RD, SLC52A2, MIR4537, AL359233.1, TNFAIP2, OSBPL5, CNNM2, EMD, MAP4K2, H2BC9, MEX3D, DHODH, HIPK1-AS1, ENSG00000269711,
AL671710.1, ATP6V0D1, ENSG00000271784, OXNAD1, LOC122526780, ZFYVE28, ENSG00000227671, TMEM192, PLXNC1, IPPK, ENSG00000244286, ENSG00000272145, SPRR2C, ENSG00000282527, HNF1A, TOB1-AS1, FAM222B, U2AF1L4, AKAP8, TRIM37, FAM13A, ALG9, GALNS, DLGAP2-AS1, LYSMD3,
ADH5, NUP133, RPA2, HADHA, FKBP3, HID1, LINC00892, MUC5B, C1orf226, P2RX4, HDHD5-AS1, RAP1A, SP1, GM2A, NAPG, KRT14, RPS23, GIPC1, ERAL1, ENSG00000242073, SNHG17, USP8, TRIP10, SLC35A2, ENSG00000280211,
VANGL1, KCNQ1OT1, AP4M1, STK36, DOK4, LOC107984948, PYY, BRMS1, MBD6, SLCO5A1-AS1, ATF6-DT, AC245884.1, ARPC1A, SUV39H2, ENSG00000279691, ENSG00000225807, TMEM108, KIAA1614, ITGBL1, EPN1, EEF1G, LINC01743, ATP6V0C, CCDC85B, MAPK10,
NAA30, MINAR1, EPB41L4B, ENSG00000215023, ZNF692-DT, KRTAP23-1, COX17, UQCR11, LOXL3, CEP135, LYSET, AARSD1, NODAL, TMX1, CPEB2-DT, ENSG00000280345, LINC01470, DPYSL4, SPATA33, APCDD1, ZFHX2, NME7, AL645608.2, ARIH1, TSEN2,
AC074011.1, LINC00242, GFUS, TRAK1, RNU2-2, UBA3, CYP2F1, RPL26, MTCO3P12, GLDN, ENSG00000181135, MUS81, ENSG00000228327, SLC38A8, CDH11, MEI1, ENSG00000251112, SLC25A16, TMEM134, AC067930.1, TGFBI, ZBTB39, ENSG00000227540, CENPT, AGPAT4-IT1,
DDX5, PINX1, BRWD1, TCIRG1, U2SURP, RRM2, MIR301B, HSDL1, NR2F2, ENSG00000269032, SEPTIN9, CASP7, SEMA3C, AC016822.1, CCNJ, LOC124904812, LINC01209, PDE2A-AS1, STUB1, IFT27, TAF11, ANKRD27, MIR5188, NINJ2-AS1, XRCC3,
ZNF852, PNO1, MEG3, SNX30-DT, ENSG00000283117, LINC01567, CHPT1, RRP15, ENSG00000163602, NF2, ENSG00000256646, NR1D1, NKX6-3, LOC124900399, ENSG00000182912, ENSG00000283635, ACTG1, CPVL-AS2, RRBP1, LINC02539, RC3H1-DT, WDPCP, ENSG00000233170, ENSG00000248408, ENSG00000273637,
NXNL1, VN1R92P, ELF4, ENSG00000253669, FBXL2, HEIH, ACSS2, RAP2C-AS1, AC020891.1, NDUFA6, ATP5PD, IL32, TEPSIN, MIGA2, TMEM129, ENSG00000229204, DNAJC11, DCAF8, ENSG00000166984, AC087742.1, RNA5-8SP5, Z93930.3, NKX3-1, SNRPA1, B4GAT1,
NRG4, SFI1, SLC12A6, MTHFD1, RAB17-DT, CHST6, ELAPOR1, TNFSF14, TOR3A, ENSG00000267059, ENSG00000225720, PTGES3P4, LRPPRC, FASTKD3, PPP1R3B, WAPL, ACSL3, ZNF691-DT, RAC1, BHLHE40, ENSG00000251680, ENSG00000248521, BAIAP2, UBE3C, MTA2,
RBM27-POU4F3, TMEM94, TKFC, ENSG00000235084, NCK1-DT, CCDC78, ENSG00000247311, H2BC14, MIR3689E, TRIM26, NAPRT, EXOSC6, RNU7-74P, PNMA8C, BNIP3, UFSP2, GAB2, TP73, MIR3194, RPRD1B, RNU5E-1, TMEM38B, RBFOX2, SELENOW, AVL9,
FTSJ1, ACACA, ADRM1, NELFCD, ZNF12, C10orf95-AS1, LOC124900275, ENSG00000224311, KHSRP, SRPRB, CD163, STX12, CFAP276, ENSG00000279539, SYN3, VEZT, ZNF564, NCAPD3, AC008761.1, RPL37P12, ING3, SLC30A6-DT, GABRA5, GSX2, CABP4,
CCER1, LOC100421116, ENSG00000220804, ME1, AC114489.1, SCAMP2, PIGX, CDC45, AC005332.6, TSC22D1-AS1, PSMG3P2, AC034102.7, ARL10, TRAF4, GDF5, TRCG1P, SIVA1, C5orf34, MRPS17, PDXDC1, COMMD10, CCDC69, EIF5A2, AL360014.1, MIR99AHG,
ENSG00000263096, AC084346.1, NCBP3, ADRA2B, ZNF213-AS1, FBXO11, MMP17, TCEANC2, KMT2E, LMBR1, ELOVL2, MTMR4, FBLN1, SNRPB2, SASS6, NEU3, RPP25L, B4GALT2, STAM-DT, MAPT, CHD9NB, HUWE1, PHLDB1, CACNA1H, SDCBP2,
RHCE, SPECC1L-ADORA2A, CTSA, SON, LTBR, ZNF391, KHDRBS2, ELOVL7, IDO2, FAR2P1, ANKRD17, APTX, AC016598.1, LMAN2, BAZ2B, FAM124A, RGL2, DYRK3-AS1, RPS6KA1, STX5-DT, TTC13, SNORD118, ENSG00000261459, CALR3, HNRNPUL2,
NUP188, MRPL16, KARS1, SLC25A13, HEPH, NICN1, DCTN1, MIR3158-2, AL049833.2, ARMH1, ZNF484, ENSG00000274949, EVX1, ELOF1, ENSG00000275198, LINC03199, MLXIP, UPP2, ZFAND4, ENSG00000213888, BAZ2A, ENSG00000229693, PHYHD1, SEPTIN7P13, C8orf44,
RPL7AP14, CYB561, FAM86DP, NAA38, UGGT1, SNORA54, MTND6P3, STK38L, TYK2, ENSG00000267036, CDK5RAP1, ABHD17C, NOMO1, UNC5B, ANK3, MIR4717, ENSG00000254320, GTF2E2, UIMC1, TMEM45A, COPB2-DT, FBH1, LMBR1L, RBPJL, DLG5,
WEE2-AS1, CKS1B, KMT5A, AKTIP, MRGBP, NDE1, ALDH6A1, MAPK8, AC006238.1, LINC02453, KIAA0319L, RAET1E, IGHD3-3, AC012557.1, LPAR6, LINC01116, TIMM10, SLC15A4, NOP14, GPR35, ATP1A2, ENSG00000240813, RNF149, SACS, ZNF560,
EEA1, LOC100505942, SOX2-OT, COMT, SETDB1, C1QTNF1, CDK2AP2, CHEK2P2, ENSG00000276609, ZNF511-PRAP1, SCML1, CNOT8, MT-CYB, NUMBL, RAB27A, FAM50A, SELENOO, PEX16, MYL6B-AS1, AC104129.1, ASF1A, VAT1, RPL32P18, TACC1, THAP7,
AC018653.1, TFDP3, SGF29, TOLLIP-DT, ALKAL1, ZNF77, RPLP0P2, ENSG00000230866, CDKN2C, MED12L, HMGB1P46, H2AC15, GOLGA5, ENSG00000248613, MT1P3, XRCC6, RAB1A, KDM5B, H2BC15, RPLP1P3, TM4SF4, SEC24A, FTCD, POLR2C, MAP1LC3A,
SYT4, GALNT12, HSDL2, SIRT2, EIF2AK2, ENSG00000230914, COX7A2L, AC008735.1, ENSG00000237530, AC026740.1, NRAD1, MAFF, LOC100129734, SNORA52, AL355607.1, TMED9, ENSG00000251151, RMDN1, UQCC3, KPNB1-DT, ZNF790, BARX2, AP005131.6, ZKSCAN5, PACSIN2,
ZNHIT3, ENSG00000267751, ENSG00000218125, AJUBA, SRM, FAT3, ENSG00000273270, IQCK, IBA57, MROH8, RFPL2, ATPAF2, ZNF554, CHN2, MRI1, LINC02868, RUBCN, RCAN3, ENSG00000279048, DDIT3, PPP6C, MIPEPP3, ENSG00000256861, COX7C, MFF-DT,
ADAM11, MLX, KIF25, SACK1F, RABGEF1, RBPJ, ENSG00000120709, CCDC28A, CRIM1, ENSG00000228288, PTPN18, RND3, ASPNAT, CYP4F22, MYBL1, IBA57-DT, SPNS1, COMMD3, NTRK3, BCRP2, TXNL4B, LOC124902324, WNT10A, AC079447.1, CLASRP,
SYP, ENSG00000249898, MTMR12, IGDCC4, PPME1, ZNF783, GPR179, TMEM160, TMEM30CP, GAB1, AGAP3, DPP6, IYD, GGCX, MRPL9, SNORD60, QSOX2, LOC124904795, PTPN14, RNA5SP293, AL357673.2, ELL2P3, BET1L, LSP1, PSPN,
PPA1, DNAJA2-DT, PLAG1, CASC3, ME3, ENSG00000229766, OSM, RNU6-899P, MIR200C, MIR103B1, CPNE1, BRD1, TTLL3, LOC100506235, POLA1, TMEM209, ENSG00000281162, ENSG00000167774, C2, CPSF2, MIEF1, ANKRD6, MIR4479, CDH24, ENSG00000256221,
AL391069.3, DPF3, ERN1, CD320, IREB2, NUP50, TAF6L, NDUFV2, ZNF56P, AL160271.2, INHBE, LRRC52-AS1, XKR6, ENSG00000280121, ALG3, SLC9A3P3, TP53BP2, JMY, SDAD1P1, CLDND1, DDX21, CAPN1-AS1, CYP24A1, ENSG00000254483, SPAG16,
MIR4780, NOP53, KRT80, ARPC2, PRR29-AS1, HDAC11-AS1, HEATR1, WASHC3, PPP1R15B, EPHA6, ENSG00000251461, AL731563.3, ENSG00000255198, STX3, TRMT1L, LINC01846, MAP4K1, AC036101.1, ZBTB21, CLMN, SRRM1, MMACHC, COL6A1, MAP4K3-DT, ENSG00000251345,
SNORD115-27, PRMT5-DT, ENSG00000232203, FPR1, NDFIP1, ENSG00000231654, RRAGC-DT, ENSG00000213250, ZDHHC11B, NPSR1, BRD4, LINC01285, LAMB3, AP001107.3, CDCP1, AF129075.2, SLC15A2, RNF123, NALF1, ENSG00000271335, AC091564.6, PLA2G4E-AS1, SORBS1, NHSL2, FBLL1,
AL163051.2, U2SURP-AS1, WDR35, AC092608.1, PRPH, LOC124905176, KIF23, PCGF3-AS2, ARFGAP3, PRR12, CEP152, FAM220A, ENSG00000240759, ENSG00000280440, COMTD1, DCP2, ZNF688, TBCB, RNF115, MIR8089, FAM86EP, FCRL5, ACTB, ENSG00000199420, TET3,
AC090993.1, LOC124900554, ENSG00000224388, MIR9-1HG, DENND1A, LINC01431, RPS11P5, NEDD1, CHMP4B, CCDC12, MYBBP1A, LSM5, HSPA2, NAE1, LOC110467521, AL121759.2, ENSG00000241990, CYP8B1, CS, CLEC4OP, MIR378D2HG, ENSG00000116957, ENSG00000255966, TIPIN, ENSG00000196605,
GLI2, AC129510.2, ENSA, HNRNPR, LINC02709, TINAGL1, GTF2H3, LIN28B, ENSG00000238225, ELN, MTIF2, PFKM, SEC31B, ZNF410, ENSG00000237268, C10orf88, ENSG00000203435, ZNF141, MALRD1, AP005329.3, YAE1, PEPD, ENSG00000229550, RPF2, ENO2,
ENSG00000258359, TAF5, ETFA, HPCAL4, PILRB, SERPINH1, VPS13D, PCDHGA8, GABPB2, AL138694.1, CDC42EP4, MAP3K11, TRPM3, PRKG1-AS1, MTREX, INPP4B, AC068473.2, DNAAF4-CCPG1, ENSG00000270093, MOB3B, RAE1, COLEC11, AC010205.1, CMTM4, AL136099.1,
SLC2A6, ZBED6, C5orf52, ENSG00000261235, ENSG00000263963, FBXO41, DNMT3B, MYO15B, EIF2B4, ZEB2, NDRG3, ENSG00000246982, ARMC10, KAZALD1, RPS28, STYXL1, TET1, NR4A2, GDAP1, KCNV1, RECQL5, APBA2, LEF1, MIPEP, LCP2,
ATP6AP2, RBM10, AL008635.1, CHTF8, KLHL42, MARCHF3, KCNAB1, SNHG32, AP001615.1, IGSF23, CYB5B, MRC2, CCDC57, ACTN3, MYL12B, GTF3A, ENSG00000263585, GAD2, ZDHHC8BP, TLE3, PPIH, LIPT1, LINC02756, TBXAS1, ENSG00000230955,
LIG4, RPL31P34, ZNF850, RBBP8NL, SPRTN, AC009228.1, IDI1, SHCBP1L, PSG4, ENSG00000124593, ENSG00000235415, NOX5, SCO2, ENSG00000243094, USB1, SHB, ASB13, RUNDC1, RABIF, HEATR6, TRAPPC6A, ACRP1, RNVU1-19, NR0B1, EMSY,
LZTS3, RNU6-952P, AC019349.1, GDAP1L1, TRUB1, ZNF280B, JUP, RBM42, PIAS3, NUDT16-DT, TSPYL1, MSLN, AC097713.1, SOX9-AS1, C12orf57, LETM2, RSBN1, UBE3A, ENSG00000260249, C2CD2, DIXDC1, STAG3L5P, LRATD2, MATN2, SLC4A5,
PTPN23, ENSG00000280354, PPFIBP2, CFTR, UBXN2A, AC026202.2, E2F8, ZNF771, SLC16A13, SC5D, GUK1, ZHX1-C8orf76, RHBDF1, SLC5A1, SAP30, MAP4K3, ZSCAN16, RWDD1, ZNF250, NCOA4, EIF4B, EGFLAM-AS5, ENSG00000257327, NAA40, HIF1AN,
SIGLEC8, ENSG00000170919, IGFALS, DNAJB12, CKMT2, ENSG00000225905, TSHZ2, ENSG00000259023, ENSG00000183674, ENSG00000278952, LRRC56, MT-TF, RNA5SP155, ENSG00000260093, TENM3, ANKIB1, SIGLEC16, CAMK2N2, ENSG00000261606, BRD7P1, NPHP3, ENSG00000224080, CHD4, RELL2, SPART-AS1,
KIAA1614-AS1, TUBA1B, NOP2, C8orf82, ARHGAP42, NDUFV3, SOX30, LOC124901449, ENSG00000225969, AC007991.3, SNX27, CNTLN, DUSP7, LOC101927018, USH1C, AMIGO2, ZNF565, RAB11FIP3, ENSG00000280778, DENND2B, EIF4ENIF1, AC105935.1, PSMD6-AS1, CFL2, MANSC1,
DUS1L, SNORD46, KLF4, AF111167.1, MIR4266, NUAK1, LOC105375115, GGA2, RFXANK, ENGASE, MT-TH, TKT, ENSG00000267348, DDX25, PTP4A3, ZNF17, ADAMTS6, SCUBE3, ATOX1, FNDC3A, Metazoa_SRP, PRAMEF20, BEAN1, RORA-AS1, ENSG00000261071,
CFAP52, CALM3, SNRK, ITPRID2, KATNAL2, ZBTB46, GRID1-AS1, APTR, PROCA1, MAP2K2, TIMM8A, DNTTIP1, ANAPC4, TXNRD3, EGLN2, MT-ATP6, CORO7, ENSG00000228015, ARHGAP44, ENSG00000233028, HNRNPF, IMPACT, SEPTIN2, CDK18, LOC124903031,
SLC22A5, SERPINE1, SAMM50, PPM1K-DT, AP001363.2, AC135012.1, ENSG00000258038, SBSN, MRPS18B, ENSG00000184220, FOXK1, TDRD10, COX8CP1, CSPP1, BRIX1, ZFYVE21, AC084018.1, ANO4, RALY, RNU6-562P, SDC1, CCDC122, ABL1, SCGB1D1, MAP3K4-AS1,
SAT2, LASP1, PSTK, AC107373.2, PBRM1, GVQW3, LINC02470, EBAG9, LINC01485, MSTO1, C1orf50, PRKAR2A-AS1, NRDC, TLE6, PLEKHM2, ZFP62, CIDEB, RNY4P19, SNAP91, DNAAF11, CEP89, MS4A8, KIZ, ZNF286B, YIF1A,
ENSG00000249240, ZMYM4, TENT2, NINL, CARD10, AC012157.2, CYB5D2, ENSG00000267676, RAB30-DT, AL022318.1, KRR1, LAD1, FHL3, SAYSD1, WDR83, RN7SL851P, SRP14-DT, PKD2, CFAP298, ATAD3A, NSD3, SLX9, SLC14A1, ARHGAP26, AFG3L2,
DMWD, NAA25, MTND3P12, WDR97, CD300A, GPR39, UBXN4, TMX2, LINC00466, TUT7, KCNH1, ENSG00000236382, GSTA4, MAPRE3, GTF3C1, DENND5B, NIM1K, ITFG2, NDRG4, ENSG00000279257, ACSBG1, TMEM242, SERTAD1, POLR1HASP, CDCA2,
AC007795.1, PDGFD, HAGHL, UCP2, AC002310.2, Z69706.1, ZZEF1, HINFP, ENSG00000257060, CHCHD6, PLCE1, ENSG00000279339, EOGT, SIRT3, MIR625, OSTC, ENSG00000233806, DOP1A, TMPRSS12, SLC25A24, MAZ, H4C8, ENSG00000231167, PTPRJ, GOLGB1,
SNAP23, ENSG00000249830, ENSG00000267282, ENSG00000269737, TSNAXIP1, ZNF646, RASGRP1, SERINC1, TRMT44, AMN, PCMTD2, VSTM4, CBFA2T3, HBS1L, ENSG00000271949, ENSG00000206120, CENPBD1P, ALG1, AC124301.1, PCSK4, AC009812.1, TMED7, MOV10, AP2M1, NFKBIA,
ENSG00000226193, GPR160, IGF2R, FAM107B, ENSG00000280186, ENSG00000254887, HRK, SLC9A1, BCAS2, LINC01117, LCTL, AL137078.1, SNORD1C, SH2D5, UCHL1-DT, TUB, PGAM2, PRDX5P1, AL353803.2, CCT4, HOXD3, KLHDC8A, LINC02777, SNORD43, NPAT,
KYAT3, AL603832.1, CENPP, PRMT9, LOC100506271, HNRNPK, NEDD4L, HECTD4, ENSG00000267740, CEP68, NAGA, BCL7C, ENSG00000234356, ZNF853, GABRE, B3GAT3, MCU, EML3, SLC12A9, CD27-AS1, LINC01940, SNORD95, LCN9, ORMDL1, UHRF1,
VMA22, DNAJB8, SNORD42B, SAP30L, PTPN13, ENSG00000234771, ENSG00000235497, ENSG00000214900, AC090844.2, SDK1, ENSG00000247199, ENSG00000279901, SHANK1, EMC6, NBEAP4, TIAL1, DOP1B, SNORD12C, CDYL2, ZNF227, RAB3C, CCT3, ANKRD23, SCIRT, AC010976.1,
RNF157, CCNYL2, UBE2H, P2RX6, AC245014.3, DMPK, PHF19, COMMD1, LACTB2, AGK-DT, TMEM69, ENSG00000222895, PGAP3, DUSP14, LOC124902847, SLC25A5, SLC16A5, DOK5, LAMTOR5, EN2-DT, SCARNA17, DUS2, AJAP1, SLC10A1, LINC01109,
SPRED1, ARHGEF18, KANSL1L, CTDP1-DT, ZNF830, H2AC16, HERC2P3, MACROD1, PBXIP1, AC005262.2, TP53RK, SMYD3, RPL28, NONO, METTL17, MPC2, UBE2Q2P1, AC107375.1, PROM2, NDUFAF4, MSL3, TFIP11, SETD1A, PKD1, DLL1,
FUS, ENSG00000228782, GCGR, ENSG00000266501, YJU2, AL365356.1, MOB4, CAMSAP1, SRRT, AL035701.1, TCN2, RN7SKP130, NDUFAB1, FASTKD2, TAF8, SVBP, DPP3, ENSG00000250770, LOC100419668, ASH2L, SPTSSA, PBX2, OR2V2, TULP1, IL12RB2,
PLEKHH3, WDR89, PNPO, DDX6, PEMT, MIR339, FBXO5, PPP1R14B, PLXNB2, AC099753.1, PSMB4, MFAP1, IFI27L1, RNF187, SNX1, MINCR, MIR1226, OR2AM1P, GSK3B, RACK1, AC117394.2, EGLN3, AP000915.2, PLD4, ZNF598,
LINC01003, RFT1, ENSG00000268744, RPL7AP77, SYPL2, NFIC, AC134682.1, FAM3A, CRIP2, AP000894.4, SUCLG1, AC009090.1, HSD17B8, MED25, ENSG00000260170, GCNT2, KRTAP9-4, SAXO6, COL1A1, SLC25A27, FTX, ENSG00000271099, CENPX, IFNAR1, ENSG00000132832,
CLK1, EVA1A-AS, RUMY1, DENND5A, DMAC2L, LINC02288, MIR3181, SPECC1-DT, C1orf105, ISYNA1, SERP1, MTO1, APBB3, JAKMIP2-AS1, ZER1, SP6, GEMIN8, RPIA, FOXO3, ENSG00000254762, GRK3, MIR3180-4, PLA2G15, PDCD5, PTOV1-AS1,
CA12, GBP4, RAPGEF6, CSF3R, GAS2L3, PATZ1, CEP63, ENSG00000230485, GRAMD2B, TCEA2, SWSAP1, CALCOCO1, RXFP4, ENSG00000279962, COPS4, TMEM59L, VPS13C, EPB42, AC007029.1, OLFM4, VN1R90P, SDHAF3, LRP11, PKD1P6, CPEB3,
ELMO1, TM4SF19, SYT5, VWDE, TMEM243, ENSG00000250982, GPR148, DNAJC8, THEM6, DNAH10, TRIM33, BRD9, IGLV2-23, DDX11-AS1, COG4, LAPTM5, SRSF6, TMEM40, LOC101927572, CCDC141, BOLA3-DT, ENSG00000242797, SELENBP1, ELOVL4, AC026471.1,
TMEM170B, KMT5B, ENSG00000227934, COX6B1, FLII, ZFAT, LOC124904715, ZNF654, ZNF764, SLC13A3, ADAMTS1, ENSG00000260159, RPS26, GPR162, ENSG00000279766, ENSG00000244573, MUC5AC, LOC105373757, SLC41A3, FAM216A, MRRF, MIR486-1, MT-TM, PSMD11, FAM76B,
STXBP5-AS1, IFNG-AS1, AC008897.2, ENSG00000267120, CCDC142, STOX2, PRKAR1B-AS2, PAQR8, ENSG00000238290, AC132872.3, FCSK, TFF1, GDPD5, WDCP, NOSTRIN, FTH1P10, SUPT3H, AC092368.3, MIR449C, ENSG00000222005, SLC25A40, LRRFIP2, MAPK6-DT, ENSG00000268361, PARK7,
PIP5K1B, USP22, TSR2, PGCKA1, DNM2, KLF11, DDX46, COG8, ENSG00000246100, ENSG00000283485, YWHAE, CPZ, FKBP14, ORC6, TPMT, PTGR2, SEC14L2, SSC4D, MAPK8IP2, NRSN1, PRR14L, ABCA11P, CDC73, ENSG00000279204, SRD5A1,
FDPS, ENSG00000279982, LINC00904, ENSG00000258968, LEPROTL1, PDLIM4, AC005726.2, DYNLT2, DTYMK, SPATA41, ENSG00000255790, PTPDC1, MTCYBP44, WDHD1, JMJD4, SNRPD2, IQCC, MIR3616, RNPEPL1, ANKRD54, ADO, CCZ1B, SCPEP1, ENSG00000275078, AL008718.2,
LOC284788, LINC01267, FNTB, KDM5C, YRDC, MYPOP, CCNY, AGPAT5, MAB21L3, ENSG00000236153, ASIC1, ENSG00000279460, ENSG00000260742, NACAD, ENSG00000271849, NLGN4Y-AS1, PHLDB2, CYP1A1, KIF3A, FERMT2, ELMO2, VPS33B, SFT2D3, MAN1A2, ENSG00000225579,
ENSG00000258982, WDR1, SEMA6A-AS1, CBR1, ARHGAP19, SNX10, ENSG00000215562, MTND5P6, RPS6, ENSG00000257433, ARF6, ENSG00000259799, ENSG00000215184, LINC00926, IQCF5, RBM7, ENSG00000223745, MAPKAPK5-AS1, MAL2, ENSG00000267628, FZD2, TRIQK, GALNT7-DT, MCM8-AS1, AC018552.3,
ZMAT2, GPR137, GPCPD1, BPGM, UBTD1, WRNIP1, ENSG00000232022, NDRG1, SACK1D, STRAP, MIR5696, CCDC187, LINC01572, AGGF1, ARID1A, RPL23AP79, RN7SL192P, FNIP2, ENSG00000278484, TRIM47, ENSG00000224110, OTUD7B, SRP9, NPY2R, DGKD,
ENSG00000267852, HCG18, ENSG00000280125, TMTC2, MAP2K6, CRNKL1, ENSG00000234322, CENPA, ATP6V0E2, EPHB1, AC000035.1, MIR338, STEEP1, AL022313.3, ENSG00000259929, MET, ENSG00000265853, GFOD3P, CDK2AP1, PRDX5, HERC3, ICA1, MED19, VN1R108P, RNASET2,
AL358933.1, ELOC, ADORA1, ENSG00000251078, RHOBTB2-AS1, SCAF1, ENSG00000144455, ABLIM2, RPL23, ITGA2, KCNB1, KANK1, SYCE2, PRPSAP1, ARMCX3, BSG, LINC01671, MIR7976, MIR3973, ENSG00000277320, FBXO22, TTC23, INPP5D, ENSG00000256171, ENSG00000170688,
AC027601.3, DNAJC14, ITGB2-AS1, FAM204A, SLC25A10, SESN3, SUCLG2, LINC00886, SIGMAR1, DYNLL1, NTHL1, RPS26P22, ASCC3, LRMDA, ENSG00000233876, ENSG00000252139, TRNAU1AP, COPRS, OAF, SAMD11, CD9, KEAP1, AC245014.1, TBX1, ENSG00000279613,
LOC124904863, OSBPL9, ESCO2, LAP3, RNU6-1084P, ANGPTL2, RNU1-1, NUCB2, ENSG00000271173, MIR3162, NUDT16L1, PXYLP1, LPP, POLDIP3, KATNAL1, DMXL1, CD55, MRPS14, ENSG00000215447, ELAVL2, ENSG00000265818, ENSG00000267110, NCOA1, ACAA1, MIR4759,
PRELP, ENSG00000234233, MBTPS2, WBP1, LINC00471, COMMD5, ENSG00000261227, SLC28A2-AS1, NBR1, PHF21A, ENSG00000214301, PPIP5K2, CETN3, TTC21A, MITD1, RET, SERTM1, ENSG00000231304, ENPP5, CIMIP2C, SPHK2, SLC26A9, CYCS, CCNB1IP1, ENSG00000225358,
ENSG00000253603, IMPDH2, MRPL38, TATDN1, ENSG00000257405, ENSG00000267422, ENSG00000265982, GPR27, ZNF202, NUP43, AC103726.1, GSPT1, ENSG00000255432, ARRB1, RPS7P5, AC007250.1, FAM117A, PFKFB3, STT3A, UQCC1, OCIAD1, ENSG00000217094, RNA5SP286, ADCY6, ZDHHC15,
AURKAIP1, AC006272.1, CC2D1A, STIM2, ENSG00000188223, MMS22L, CBLL1, AC018697.1, DEFA9P, TCF23, MED23, WDR90, RASD2, IL6, AL138831.1, DHX35, ENSG00000227543, RCOR2, USP34-DT, AC092675.1, AC118553.1, CNTRL, TMEM72, PYCR2, GNAI1,
HADH, RPS2, ENSG00000219088, PYURF, ARAP1, SELENOS, SLC12A2-DT, LCMT1, H3-3B, ENSG00000254590, LDHB, LRP2BP, NADSYN1, TLL2, ENSG00000278683, OR51P1P, HERPUD2, EIF2S1, RFK, MIR4727, PAEPP1, RPL37P20, SNORA64, PWWP2A, OCM,
GRK5, ENO1-AS1, TMCO1, CRELD2, TTLL9, EPB41L2, LINC-PINT, NEK2-DT, CCDC186, KDELR2, ENSG00000186301, CALR, SNORD83B, AL139384.2, CDK2, TJP3, NEDD8-MDP1, PPP1R13B-DT, KCNK10, RPL9P3, MMRN1, PVRIG, RIN3, ENSG00000279198, DRC2,
IDH3B, ANO6, DAB1, BRI3P2, SIKE1, PORCN-DT, UTP6, HNRNPA1, COMMD6, TAFAZZIN, IGF2BP3, ENSG00000243304, SDCBP2-AS1, PARP2, TAX1BP1, UNC119B, PACS1, UBE2C, TAF1C, UBA52, KCNQ4, ENSG00000243832, FAM219A, GATC, POLE,
USP37, FN3KRP, PSME2P3, ILF2, TTC31, ARMH4, ENSG00000233328, ZNF594-DT, ENSG00000229360, MIR377, ENSG00000235090, ALG13, EFCAB7, SIRAL2, ENSG00000235159, AK3, ENSG00000174840, DHX29, KAT14, NUP160, ENSG00000279426, LOC124900265, RNU1-151P, ZNF865, CDC42EP2,
ZNF329, GRAMD4, MPC1, LRFN2, AIFM1, ENSG00000279602, ATP2B3, ENSG00000251015, UNC13B, C1R, ENSG00000224032, AC023347.1, RNF34, NCBP2, ELP3, AL008721.2, RNF126, MYADM, SLC25A26, SNRPF, CASTOR1, RPL13AP3, C16orf89, MRGPRX12P, AL136361.1,
KRTAP3-1, MED6, ACTR3, RAB11FIP1, ENSG00000248780, TDRD3, CDIN1, PHF2, EPHB4, MECR, RAD51AP1, DNLZ, COL6A3, CPSF6, CNP, DNAH14, UFC1, COL11A1, DAZAP1, ZNF670, AC002101.1, BLVRA, AC005609.4, MGLL, ENSG00000274717,
ZNG1B, STK32C, AL121892.1, ENSG00000235910, NCKAP5-AS2, RPL37A, CUL3, ENSG00000250753, TTLL5, C1QTNF2, IRF3, KNCN, ENSG00000274527, ENSG00000236505, ENSG00000275981, UBAC1, ALDH18A1, ENSG00000255318, RSF1, SFXN2, DPY19L4, GRN, ICAM4-AS1, CCDC7, SART3,
CTSB, MTRR, MOSPD3, FAM89A, PACRG, RBFADN, ADCY4, TOMM20, ENSG00000231793, VRTN, PCBP3, LINC00847, ENSG00000268107, LOC124900217, CNTN4, FSCN2, AXIN2, SLC25A29, DHRS11, TRAIP, TIGD6, NTPCR, B4GALT3, TRIOBP, CAPRIN2,
INTS11, TPM3, GLCCI1, SLC75A1, FAM111A-DT, LOC124902629, H3C6, ENSG00000232624, CRB3, C2orf15, ENSG00000248275, SLC5A6, PALD1, HYCC2, SNX18P27, NPC2, CSNK1A1, ENSG00000225727, ZRANB3, CD63, ENSG00000267228, METTL9, ENSG00000187812, HOXA13, SIK3,
PTTG1IP, LINC01300, PDCD6, PPP2R3C, RAB9A, THUMPD2, LINC01566, ARC, AC006058.3, TENT4A, AL442128.2, NR5A2, AL008638.1, PNKD, DCAF1, GLOD4, SLC9D1, LINC00917, CSGALNACT1, AC009950.1, ZBTB25, SPATC1, RNF130, ZNF575, SERPINF1
